Organism: Homo sapiens
Source: Harmonizome dataset Hub Proteins Protein-Protein Interactions
Set type: hub protein
Association: protein-hub protein associations from aggregated protein-protein interaction data
Measurement: association by data aggregation

Genes (172):
ABHD10 AIFM1 AIRE ALDOA ALG9 ALYREF ANXA2 ANXA2P2 ANXA4 ANXA5 ANXA6 ARRB1 ARRB2 ATM ATR BARD1 BLM BRCA1 BRCA2 BTF3 CALM1 CALR CCT5 CFL1 CHD1L
CLU CMBL CPS1 CTSD DHX30 DHX9 DMAP1 EEF1A1 EEF1B2 EIF2S2 EIF3L EIF4A1 ELAVL1 ENO1 ERO1A ERP29 ESR1 EYA1 EYA3 FANCD2 FKBP10 FOXO3 GANAB GLB1 H2AX
H2BC14 H2BC21 H2BC4 H4C1 H4C16 HEXA HIBCH HNRNPA1 HNRNPA2B1 HNRNPAB HNRNPC HNRNPD HNRNPDL HNRNPH3 HNRNPR HSD17B10 HSP90AA1 HSP90B1 HSPA1A HSPA1L HSPA5 HSPA9 HYOU1 ILF2 KAT5
LDHB LGALS3BP LMNA MAPK8 MAPK9 MATR3 MDC1 MRE11 MSI2 MSN NABP2 NACA NAXE NBN NEDD8 NLRP2 NONO NPM1 P3H1 P4HA2 P4HB PABPC1 PAPPA PARP1 PBK
PCBP2 PDCD6 PDIA4 PDIA6 PEF1 PGK1 PKM PLOD1 POFUT1 POLR2A PPIA PPM1D PPM1G PPP1CA PRDX3 PRDX4 PRDX6 PRKCA PRKCSH PRKDC PRKG1 PSMB3 PSMB4 PTCD3 PTGES2
PTPA RAB11B RAD17 RAD50 RAD51 RMDN1 RNF168 RNF8 RPLP2 RPN2 RPS10 RUVBL1 S100A4 SLC25A6 SMARCA2 SMARCA4 SOD2 SSB SSBP1 SSRP1 STK4 SUMF2 SUPT16H SUPT5H SYNCRIP
TAGLN2 TKT TOP2A TOR1A TOR1B TP53 TP53BP1 TRAP1 TSSK6 TXNDC12 TXNDC5 UBB UIMC1 VAT1 VPS35 WRN XPC XRCC5 XRCC6 YWHAB YWHAE YWHAZ

Set: H2AFX
H2A histone family, member X. Histones are basic nuclear proteins that are responsible for the nucleosome structure of the chromosomal fiber in eukaryotes. Two molecules of each of the four core histones (H2A, H2B, H3, and H4) form an octamer, around which approximately 146 bp of DNA is wrapped in repeating units, called nucleosomes. The linker histone, H1, interacts with linker DNA between nucleosomes and functions in the compaction of chromatin into higher order structures. This gene encodes a member of the histone H2A family, and generates two transcripts through the use of the conserved stem-loop termination motif, and the polyA addition motif. [provided by RefSeq, Jul 2008] (NCBI Entrez Gene Database, 3014)
Link: http://www.ncbi.nlm.nih.gov/gene/3014
